Organism: Mus musculus (genes given as human orthologs)
Source: Harmonizome dataset ChEA Transcription Factor Binding Site Profiles
Set type: transcription factor binding site profile
Association: gene-transcription factor binding site profile associations from low-throughput or high-throughput transcription factor functional studies
Measurement: association by data aggregation

Genes (1785):
AACS, AASDHPPT, ABCA4, ABCB8, ABCC12, ABCC4, ABCG1, ABHD11, ABHD17B, ABHD2, ABHD5, ABLIM3, ABR, ABRA, ABTB3, ACKR1, ACKR3, ACKR4, ACP3, ACP5, ACSS2, ACTB, ACTRT3, ACVR1B, ADAM18,
ADAM19, ADAMTS9, ADAMTSL4, ADAR, ADGRA1, ADGRA2, ADGRA3, ADGRB2, ADGRD1, ADGRE5, ADGRL1, ADGRL2, ADGRL3, ADNP2, ADORA1, ADORA3, ADPRH, AEBP2, AFF1, AGPAT3, AGTRAP, AHDC1, AIFM1, AJAP1, AK7,
AKAP1, AKAP12, AKAP7, AKAP8, AKR1D1, ALDH18A1, ALDH1A2, ALDH2, ALDH3A2, ALPK3, ALPL, AMACR, AMD1P2, AMOTL2, AMPH, ANAPC10, ANAPC16, ANGPTL1, ANKMY2, ANKRD2, ANKRD35, ANKRD50, ANKRD6, ANKRD63, ANKS4B,
ANXA11, ANXA2, ANXA5, AOX1, AP3S2, AP4S1, APOD, APOH, APOLD1, AQP11, AQP2, ARFGEF3, ARHGAP21, ARHGAP23, ARHGAP26, ARHGAP32, ARHGAP33, ARHGAP36, ARHGAP8, ARHGEF11, ARHGEF2, ARID1A, ARID1B, ARID3A, ARID5B,
ARL14EPL, ARL15, ARL3, ARL4C, ARL6IP5, ARMC1, ARRB1, ARRDC1, ARRDC3, ARRDC5, ASAP2, ASB17, ASB4, ASIC1, ASNS, ASS1, ASXL1, ATF7IP2, ATG14, ATG7, ATG9A, ATL2, ATP11C, ATP1B1, ATP2B4,
ATP5IF1, ATP5MC1, ATP5PO, ATP6AP2, ATP6V0A1, ATP6V1C1, ATP8A2, AUTS2, B3GNT7, B4GALNT3, B4GALT1, B4GALT5, BAMBI, BANP, BARHL1, BARX2, BBS1, BBS5, BBS9, BCAM, BCAR3, BCAS1, BCAS2, BCL3, BCL9L,
BCOR, BDKRB2, BDNF, BEND3, BEX3, BHLHA15, BHLHE40, BICC1, BICRA, BLNK, BLOC1S3, BMP4, BMP7, BMS1, BNC2, BNIP1, BOC, BPNT1, BRD1, BRD2, BST1, BST2, BTD, BTG1, BTN2A2,
BTRC, BUB1B, C10orf90, C11orf68, C16orf78, C18orf54, C1orf174, C1orf21, C1QL4, C2CD2L, C2CD4B, C5orf15, C6orf15, C8orf34, C9orf152, C9orf50, CA13, CA2, CACNA1B, CACNA2D1, CACNG6, CALM1, CALM2, CAMK1D, CAMK2N1,
CAMKMT, CAMSAP2, CAND1, CAND2, CAPN3, CAPN7, CAPNS1, CAPZA1, CASQ1, CASQ2, CASTOR2, CASZ1, CBFA2T2, CBFA2T3, CBX1, CBX3, CBX7, CCDC138, CCDC141, CCDC160, CCDC162P, CCDC171, CCDC28A, CCDC40, CCDC54,
CCDC59, CCDC62, CCDC69, CCN1, CCN6, CCNC, CCND1, CCNE1, CCNJL, CCNQP1, CCNYL1, CD109, CD2, CD47, CD9, CDC123, CDC14B, CDC20, CDC42EP3, CDC42EP4, CDC50B, CDCA7, CDCA7L, CDH1, CDH10,
CDK15, CDK17, CDK19, CDK5RAP2, CDK6, CDKN1B, CDKN2AIP, CDS1, CDS2, CDX4, CEMIP2, CENPV, CEP15, CEP55, CEP68, CEP78, CERS6, CFDP1, CGA, CHAC2, CHD2, CHD6, CHD7, CHD9, CHIC2,
CHMP1B, CHMP2B, CHORDC1, CHRM4, CHST3, CHST7, CHST8, CIBAR2, CIC, CIDEA, CIPC, CISH, CKAP4, CLASP1, CLDN10, CLDN4, CLIC5, CLINT1, CLMB, CLMN, CLNK, CLTB, CLVS2, CMAHP, CMAS,
CMIP, CNEP1R1, CNOT2, COL13A1, COL14A1, COL18A1, COL8A1, COMMD3, COMMD7, COPS8, COQ8B, COX10, COX4I1, CPE, CPNE2, CPNE5, CPSF4L, CPSF6, CPZ, CRAT, CREB1, CREB3L3, CRIP1, CRISP1, CRMP1,
CRP, CRTAC1, CRY2, CSGALNACT1, CSMD3, CSNK1E, CSPG5, CSRP1, CSRP2, CTBP2, CTCFL, CTDSPL, CTIF, CTLA4, CTNND1, CTSD, CUBN, CUL3, CXCR3, CXorf65, CXXC5, CYB5B, CYB5R1, CYLD, CYP26B1,
CYTH1, DAB2IP, DACT1, DACT2, DAPK2, DAPP1, DARS1, DBX1, DCAF12, DCBLD1, DCDC2, DCLK2, DCSTAMP, DCTD, DCTN2, DCTN6, DCUN1D3, DDIT4, DDR1, DDX52, DEMA1, DENND2A, DENND6B, DEPDC1B, DET1,
DGKG, DHRS7, DHX35, DHX37, DHX40, DHX58, DIAPH3, DIO3OS, DIP2C, DIRAS2, DKK3, DLC1, DLEU7, DLG1, DLG3, DLGAP3, DLGAP4, DMRTA2, DMTN, DNAAF6, DNAH17, DNAH2, DNAH5, DNAH8, DNAI7,
DNAJB1, DNAJC14, DNAJC18, DNAJC25, DNAJC6, DNASE1, DNMBP, DNMT3A, DNMT3B, DNMT3L, DOCK9, DOK5, DPEP3, DPYS, DRD3, DSP, DTX2, DUSP12, DUSP16, DUSP29, DUSP6, DYNLT1, DYRK3, DYSF, E4F1,
EARS2, EBF1, EBF4, EDN2, EEA1, EED, EEF1A2, EEF1AKMT1, EEF2K, EFR3A, EHMT2, EIF1, EIF3K, EIF4A3, EIF4E1B, EIF4E2, EIF4G3, EIPR1, ELAPOR1, ELF4, ELFN1, ELK1, ELK3, ELN, EMC8,
EML1, EN1, ENC1, ENGASE, ENO1, ENO2, EOMES, EPAS1, EPHA2, EPHA4, EPOP, EPS8, ERAP1, ERBIN, ERCC4, ERGIC1, ERI3, ERICH1, ETAA1, ETFRF1, ETL4, ETNK1, ETV4, ETV5, EVX1,
EXD1, EXOC6, EXT1, EYA2, EYA3, F13B, F2RL1, FAAH, FABP3, FADD, FAM110A, FAM111A, FAM117A, FAM169A, FAM174B, FAM199X, FAM43A, FAM43B, FAM53A, FANCL, FANK1, FAT1, FBXL18, FBXO15, FBXO27,
FBXO36, FBXO44, FCHSD2, FEM1B, FER, FER1L4, FERMT2, FGD1, FGD2, FGF21, FGF6, FGFBP1, FGFR1, FGFR2, FGFR4, FGR, FIS1, FITM2, FLI1, FLJ22184, FLOT1, FLRT3, FLVCR2, FLYWCH2, FMR1NB,
FN1, FNBP1, FNDC7, FNIP2, FOXA2, FOXD3, FOXH1, FOXI3, FOXK1, FOXN2, FOXN3, FOXO1, FOXO3, FOXP1, FOXP4, FREM2, FRK, FRMD4B, FRMD5, FRMD8, FRMPD1, FRRS1L, FRS3, FSCN1, FUBP3,
FUNDC1, FXN, FXYD6, FZD7, FZD8, GAB1, GABPB2, GABRG3, GADD45A, GADL1, GALC, GALNT17, GALNT2, GALNT9, GALNTL6, GALR1, GAN, GART, GATA1, GATA4, GCOM1, GDAP1L1, GDI2, GET4, GFI1B,
GFOD1, GFPT2, GGNBP2, GGT6, GGTA1P, GINS2, GJB4, GJD3, GLI2, GLIS3, GLOD5, GLRX3, GLRX5, GLUD1, GLUL, GNA13, GNA14, GNAI2, GNAS-AS1, GNAT3, GNB4, GNE, GNG7, GNPNAT1, GOLGA4,
GOT2, GPBP1, GPC3, GPD2, GPR142, GPR158, GPR162, GPR37L1, GPR39, GPR4, GPR85, GPRC5A, GPRC5B, GPT2, GPX8, GRAMD1A, GRAMD2A, GRAMD2B, GRB10, GRHL3, GRIK2, GRIK3, GRSF1, GRXCR2, GSC,
GSR, GSTM1, GSX2, GTF2IRD1, GTF3A, GTSE1, GTSF1, GULP1, H2AX, H2AZ1, HAAO, HABP2, HAPSTR1, HARBI1, HAS2-AS1, HAS3, HBP1, HCK, HCN4, HDAC3, HDAC8, HDGF, HDGFL1, HECW1, HELLS,
HERC1, HERC4, HES1, HEXIM1, HGF, HHIPL1, HHLA1, HIC2, HK2, HKDC1, HLTF, HM13, HMGB3, HMGCR, HNRNPR, HOMEZ, HOOK3, HOXA1, HOXB1, HOXB13, HPS3, HRH2, HS3ST3B1, HSCB, HSD17B13,
HSD17B3, HSPA8, HSPB1, HSPB3, HSPB8, HSPG2, HUNK, HUS1, HUS1B, HYAL1, ID3, ID4, IDO1, IER2, IFITM1, IFNAR1, IFNAR2, IFT81, IGF2BP1, IGF2BP2, IGFBP2, IGFBP3, IGSF21, IKZF4, IL25,
IL34, IL6R, IL6ST, ILDR1, INA, INCA1, INF2, INHBB, INIP, INO80C, INPP4A, INPP4B, INSC, INSIG2, INSL3, INSYN2A, INTS3, INTS7, INTU, IP6K2, IPO5, IPO8, IRAG1, IREB2, IRF2BPL,
IRF8, IRGQ, IRX2, IRX3, IRX5, ISG15, ISG20, ITFG2, ITGA5, ITGA6, ITPKB, ITPKC, ITSN1, IZUMO1R, JAK3, JAKMIP1, JARID2, JAZF1, JMJD1C, JUN, JUP, KANK4, KANSL1, KATNAL1, KATNBL1,
KAZN, KCMF1, KCNC2, KCND2, KCNG4, KCNJ12, KCNJ16, KCNJ2, KCNJ8, KCNK16, KCNS2, KCNS3, KCNT2, KDM3A, KDR, KHDRBS1, KIAA1328, KIAA2013, KIF11, KIF5B, KIF9, KIRREL1, KIT, KIZ, KLF10,
KLF13, KLF2, KLF3, KLF4, KLF5, KLF6, KLF7, KLF9, KLHL15, KLHL21, KLHL36, KLHL5, KLHL8, KLK10, KNOP1, KRAS, KRCC1, KRT14, KTN1, LACTB2, LAMA1, LAMB1, LAMC2, LAMTOR1, LAPTM5,
LARP4, LARP4B, LAS1L, LATS2, LBR, LBX1, LCOR, LCP2, LCTL, LDHA, LDHD, LDLRAP1, LDOC1, LEF1, LEKR1, LEMD1, LENEP, LGALS8, LGI1, LGTN, LHFPL7, LIF, LIFR, LIMCH1, LIMK1,
LIN28A, LLGL2, LMCD1, LMO1, LMTK2, LMX1B, LOC101928991, LONRF2, LOXL4, LPP, LRATD1, LRFN1, LRGUK, LRIG1, LRP1B, LRPAP1, LRPPRC, LRRC2, LRRC28, LRRC36, LRRC9, LRRIQ4, LRRN3, LTA4H, LUZP1,
LY6G6E, LY86, LY96, LYG1, LYPD6B, LYRM2, LYRM9, MACF1, MACROD1, MAD2L1, MAGEA10, MAGEB16, MAGI1, MAN2A1, MAP10, MAP1B, MAP3K2, MAP3K21, MAP3K7, MAP4K3, MAPK13, MAPK1IP1L, MAPKAP1, MARK3, MARK4,
MAST4, MATN2, MAX, MBIP, MBP, MC1R, MCTP2, MCU, MDFI, MDFIC, MDGA1, MED12, MED12L, MED13L, MED14, MEG3, MEGF11, MEIS2, METTL16, MGAT5, MGAT5B, MGMT, MICAL1, MIDN, MIF,
MIMS1, MIR103A1, MIR10A, MIR128-2, MIR135B, MIR145, MIR296, MIR365B, MIR568, MIR582, MIR761, MIR99B, MKLN1, MKRN1, MLANA, MLEC, MLLT6, MMP20, MMP9, MOAP1, MORC1, MPHOSPH6, MPHOSPH9, MPIG6B, MPND,
MRPL12, MRPL51, MRPL52, MRPS12, MRPS23, MRPS27, MRPS33, MSGN1, MSX2, MTA3, MTCL1, MTHFD1L, MTM1, MTMR3, MTNR1A, MTOR, MTR, MUC1, MVB12B, MYADML2, MYB, MYC, MYCL, MYCN, MYH10,
MYH13, MYL11, MYLIP, MYO10, MYO18A, MYO1E, MYOF, MZT1, N4BP3, NACC2, NAF1, NAGS, NALF1, NARS2, NATD1, NAV1, NAV2, NAXD, NCALD, NCAPH, NCF2, NCKAP5, NCOA2, NCOA3, NCOA7,
NCOR1, NDN, NDRG2, NDRG4, NDUFA10, NDUFA8, NDUFV3, NECTIN3, NECTIN4, NEDD4L, NETO2, NEU1, NEUROG3, NFAT5, NFATC3, NFATC4, NFE2, NFE2L2, NFE2L3, NFIB, NFKB1, NFKB2, NFKBIB, NFU1, NFXL1,
NGFR, NHSL1, NHSL2, NIBAN2, NINJ2, NINL, NIPA2, NIPSNAP3B, NKIRAS2, NKX6-1, NKX6-2, NLE1, NLGN1, NMNAT2, NMU, NMUR1, NOCT, NODAL, NOG, NOL9, NONO, NOS1, NOS1AP, NOTCH1, NOTCH3,
NOVA2, NPEPL1, NPEPPS, NPL, NPM1, NPPC, NPR1, NPS, NPTX2, NR4A1, NR5A2, NRP2, NSD1, NSD2, NSD3, NSF, NSUN5, NSUN7, NT5E, NT5M, NTMT1, NTN1, NTN4, NTPCR, NTRK3,
NUDCD3, NUDT3, NUDT4, NUP155, NXN, NYX, OAS1, ODAD4, ODAPH, OGDHL, OGT, OLFML2A, ONECUT3, OPA1, OPA3, OPLAH, OPN1MW, OPRD1, OR2H2, OR5M9, OR7A17, OR7G3, OSBPL11, OSR2, OTUD7B,
OTX2-AS1, OVOL1, OXGR1, OXR1, P2RY1, P2RY6, PACRG, PAFAH1B1, PAFAH1B3, PAK4, PANK3, PAQR5, PARD3, PARP16, PARVB, PARVG, PAWR, PAX1, PAX5, PAX6, PAX8, PCBD1, PCBP1, PCBP3, PCDH10,
PCDH7, PCDHGA12, PCIF1, PCMT1, PCMTD1, PCNX1, PCNX2, PCYOX1L, PCYT1B, PDCD6IP, PDCD7, PDCL2, PDE8A, PDGFA, PDGFRA, PDGFRB, PDK1, PDPN, PECAM1, PECR, PEG10, PELO, PEPD, PEX13, PGA5,
PGLYRP1, PGPEP1, PHB1, PHC3, PHF12, PHLDA1, PHOX2B, PIAS1, PIEZO1, PIGY, PIK3C2B, PIK3IP1, PIK3R5, PIM1, PIM3, PIP5K1C, PIR, PIRT, PITPNC1, PITPNM2, PJA1, PKP4, PLA2G4D, PLAUR, PLCD3,
PLCG2, PLCXD1, PLEKHA5, PLEKHF2, PLEKHG2, PLET1, PLPP3, PLRG1, PLS3, PLTP, PLXDC1, PMAIP1, PMFBP1, PML, PMP22, PMPCB, PMS1, PNP, PNRC2, PODXL, POFUT2, POLR1D, POLR2J, POLR2M, POLR3G,
POMGNT2, POMP, PORCN, POU1F1, POU2F3, POU5F1, PPARD, PPHLN1, PPM1A, PPP1CC, PPP1R14A, PPP1R1A, PPP1R21, PPP1R9A, PPP1R9B, PPP2R2A, PPP2R5D, PPP4R3A, PPP6C, PPRC1, PRAG1, PRDM1, PRDM14, PRDM16, PREP,
PRICKLE1, PRICKLE2, PRKAR2A, PRKN, PROSER2, PRPF18, PRR5L, PRR7, PRRX1, PRTG, PRUNE2, PRX, PSD2, PSEN2, PSMA8, PSMD12, PSME4, PSMF1, PSORS1C2, PSTPIP1, PTCH1, PTEN, PTGR2, PTGS1, PTMS,
PTOV1, PTP4A2, PTP4A3, PTPDC1, PTPN13, PTPN14, PTPN3, PTPRF, PUM1, PURA, PVT1, QRSL1, RAB12, RAB1A, RAB3C, RAB3GAP1, RAB3GAP2, RAB4A, RAB5A, RAB6B, RABGGTA, RABIF, RAC2, RAD54B, RAI1,
RAI14, RAMP2, RAN, RAPGEF1, RAPGEF4, RARA, RARG, RARRES1, RASGRP2, RASSF1, RASSF3, RAX, RBBP7, RBBP8, RBFA, RBFOX1, RBFOX2, RBM15, RBM25, RBM28, RBP7, RBPMS, RBPMS2, RCC2, RCHY1,
RDH10, RDH14, REEP1, REEP3, REL, RFNG, RFXAP, RGMA, RHOA, RHOF, RHOU, RHPN2, RIC8B, RIF1, RIN1, RIN3, RIPK2, RLIM, RNASEH2A, RND2, RNF19A, RNF216, RNF220, RNF24, RNF44,
ROCK2, ROR2, RP2, RPA1, RPL14, RPL38, RPL39, RPL39L, RPLP0, RPN1, RPN2, RPS13, RPS14, RPS19, RPS21, RPS3A, RPS4X, RPS6KA1, RPS6KA5, RPTOR, RRAGC, RRAGD, RREB1, RRP1, RTL5,
RUFY4, RUNDC3A, RYBP, RYR1, S100A14, S1PR1, SACK1B, SALL1, SALL4, SARAF, SASH1, SASH3, SAYSD1, SBK1, SBSN, SCAF4, SCAMP5, SCD, SCD5, SCEL, SCGB1C1, SCMH1, SDC4, SDCBP2, SDHAF4,
SDK1, SEC14L1, SELENOK, SEMA3D, SEMA4B, SEMA4D, SEMA4F, SEMA5B, SENP2, SEPTIN11, SEPTIN4, SEPTIN9, SERP2, SERPINA3, SERTAD1, SERTAD2, SESN3, SETDB1, SEZ6, SFI1, SFR1, SFRP2, SGCA, SGK1, SGMS1,
SH3BP4, SH3PXD2A, SHANK3, SHB, SHC1, SHF, SHISAL1, SHISAL2A, SHQ1, SHROOM3, SHTN1, SIGLEC1, SIK1, SIK3, SIPA1L2, SIRAL2, SIRPA, SIRT5, SIX2, SIX3, SKAP2, SKOR2, SLAIN2, SLC10A7, SLC12A7,
SLC16A7, SLC16A9, SLC18B1, SLC1A4, SLC1A5, SLC20A2, SLC22A12, SLC23A2, SLC25A1, SLC25A14, SLC25A17, SLC25A36, SLC25A5, SLC26A11, SLC26A5, SLC26A9, SLC28A3, SLC2A3, SLC30A1, SLC30A2, SLC35E4, SLC35F2, SLC35F3, SLC35G1, SLC37A1,
SLC38A2, SLC44A1, SLC4A3, SLC5A1, SLC60A2, SLC6A6, SLC7A5, SLC7A7, SLC8B1, SLC9A5, SLC9A9, SLCO2A1, SLCO6A1, SLTM, SMAD6, SMAD7, SMAGP, SMARCAD1, SMARCC2, SMARCD1, SMIM12, SMIM14, SMIM15, SMIM23, SMPD3,
SMS, SMYD3, SNAI1, SNORA75, SNORD11, SNORD12, SNORD88A, SNTB2, SNURF, SNX10, SNX14, SNX16, SNX24, SOCS2, SOCS3, SOD2, SORBS1, SOST, SOX1, SOX11, SOX13, SOX2, SOX2-OT, SOX4, SOX9,
SP3, SPARC, SPARCL1, SPESP1, SPG7, SPIN1, SPINT1, SPIRE2, SPMIP3, SPOCK1, SPP1, SPRED1, SPRED2, SPRED3, SPRY2, SPRY4, SRC, SREBF2, SRGN, SRL, SRP54, SRP9, SRRM3, SRSF3, SRSF9,
SSH1, SSR2, ST13, ST3GAL4, ST6GALNAC6, ST8SIA2, STAG2, STARD13, STARD8, STAT6, STK10, STK17B, STK25, STK32C, STK40, STMN1, STMN2, STN1, STON1, STON2, STRA6, STRN, STX11, STX2, SUFU,
SULF1, SULF2, SUSD6, SVEP1, SVIL, SYNGR1, SYT13, SYT2, SYT3, SYT5, TAC4, TACC2, TAF5L, TAF8, TAGLN2, TAPT1, TATDN2, TBC1D1, TBC1D13, TBC1D9, TBCA, TBX2, TBX3, TCEA3, TCF12,
TCF25, TCF7L1, TCF7L2, TCOF1, TCP11, TCTA, TDRD3, TDRD5, TEAD1, TEAD4, TENM2, TENM4, TERF2IP, TESC, TET2, TEX35, TFAP2A, TFCP2L1, TFE3, TGIF1, THAP12, THOC7, THUMPD3, TICRR, TIFAB,
TIGAR, TIMM22, TIMP1, TIMP3, TIPIN, TJAP1, TJP1, TJP2, TLE2, TLE3, TLE4, TLR1, TLR5, TM6SF1, TM9SF4, TMBIM1, TMC5, TMCO6, TMED1, TMED10, TMEFF2, TMEM120B, TMEM131, TMEM132C, TMEM163,
TMEM177, TMEM181, TMEM200A, TMEM208, TMEM212, TMEM220, TMEM242, TMEM245, TMEM260, TMEM39A, TMEM45B, TMEM64, TMEM79, TMEM87B, TMOD2, TMPRSS5, TMSB10, TMSB4X, TNF, TNFAIP2, TNFRSF13C, TNFRSF21, TNIP3, TNK2, TNNI1,
TNP1, TNS3, TOB1, TOE1, TOM1, TOMM20, TOP2B, TP53RK, TP73, TPD52, TPRA1, TPRG1, TRA2B, TRAF1, TRAK1, TRAPPC3, TRERF1, TRH, TRIB2, TRIM2, TRIM24, TRIM25, TRIM44, TRIM6, TRIM62,
TRIP4, TRMT1, TRPC4AP, TSACC, TSC22D1, TSHZ2, TSPAN14, TSPAN33, TSPO2, TTBK1, TTC29, TTLL11, TTLL3, TTYH1, TUBA1C, TUBB2B, TUBB3, TULP1, TULP2, TULP3, TXN2, TXNRD1, UBA1, UBE2D2, UBE2G2,
UBE2O, UBE2Q1, UBE4B, UBL3, UBXN10, UBXN11, UBXN7, UCK2, UCKL1-AS1, UCP3, UGCG, UGT2B10, UHRF1, UNC5B, UNC5CL, UPK3B, UPK3BL1, UPP1, UQCRB, USO1, USP1, USP2, USP26, USP28, USP5,
USP9X, UST, UTF1, UTRN, VAC14, VANGL1, VCAN, VDAC1, VEGFA, VILL, VPS37D, VPS41, VSIG10, VSTM2L, VTI1A, VWF, WAC, WAPL, WASF2, WDFY3, WDR7, WHRN, WIF1, WNT5B, WNT8A,
WNT9A, WSCD1, WWC1, WWC2, XBP1, XKR5, XPNPEP1, XRCC4, XRN2, YARS2, YBX1, YBX3, YJU2B, YPEL2, YTHDF2, YWHAQ, YWHAZ, ZBTB1, ZBTB12, ZBTB21, ZBTB43, ZBTB45, ZBTB7B, ZBTB7C, ZBTB8B,
ZC2HC1A, ZC3H10, ZC3H12A, ZCCHC10, ZCCHC13, ZDBF2, ZDHHC18, ZFAND5, ZFC3H1, ZFHX3, ZFP36L1, ZFP64, ZIC3, ZMAT4, ZMIZ1, ZMYM3, ZNF184, ZNF239, ZNF274, ZNF281, ZNF335, ZNF423, ZNF502, ZNF516, ZNF518B,
ZNF526, ZNF536, ZNF569, ZNF608, ZNF616, ZNF704, ZNRF4, ZP3, ZSCAN2, ZXDC

Gene set: PRDM14-21183938-MESC-MOUSE
Study: PMID:21183938
